PC(20:3(8Z,11Z,14Z)/20:3(8Z,11Z,14Z))
Homo sapiens, Harmonizome dataset HMDB Metabolites of Enzymes

Link: http://www.hmdb.ca/metabolites/HMDB08409
Set type: metabolite
Association: protein-metabolite associations by manual literature curation
Measurement: association by literature curation

Genes (77):
- ABCB4 (ATP binding cassette subfamily B member 4)
- APOA5 (apolipoprotein A5)
- ARFGAP1 (ARF GTPase activating protein 1)
- ATP10A (ATPase phospholipid transporting 10A (putative))
- ATP10B (ATPase phospholipid transporting 10B (putative))
- ATP10D (ATPase phospholipid transporting 10D (putative))
- ATP11A (ATPase phospholipid transporting 11A)
- ATP11B (ATPase phospholipid transporting 11B (putative))
- ATP11C (ATPase phospholipid transporting 11C (ATP11C blood group))
- ATP8A1 (ATPase phospholipid transporting 8A1)
- ATP8A2 (ATPase phospholipid transporting 8A2)
- ATP8B1 (ATPase phospholipid transporting 8B1)
- ATP8B2 (ATPase phospholipid transporting 8B2)
- ATP8B3 (ATPase phospholipid transporting 8B3)
- ATP8B4 (ATPase phospholipid transporting 8B4 (putative))
- ATP9A (ATPase phospholipid transporting 9A)
- BDH1 (3-hydroxybutyrate dehydrogenase 1)
- CEPT1 (choline/ethanolamine phosphotransferase 1)
- CHKA (choline kinase alpha)
- CHPT1 (choline phosphotransferase 1)
- CLC (Charcot-Leyden crystal galectin)
- LCAT (lecithin-cholesterol acyltransferase)
- LPCAT1 (lysophosphatidylcholine acyltransferase 1)
- LPCAT2 (lysophosphatidylcholine acyltransferase 2)
- LPCAT3 (lysophosphatidylcholine acyltransferase 3)
- LRAT (lecithin retinol acyltransferase)
- LYPLA1 (lysophospholipase 1)
- LYPLA2 (lysophospholipase 2)
- MOGAT2 (monoacylglycerol O-acyltransferase 2)
- PCTP (phosphatidylcholine transfer protein)
- PCYT1A (phosphate cytidylyltransferase 1A, choline)
- PCYT1B (phosphate cytidylyltransferase 1B, choline)
- PEBP1 (phosphatidylethanolamine binding protein 1)
- PEBP4 (phosphatidylethanolamine binding protein 4)
- PEMT (phosphatidylethanolamine N-methyltransferase)
- PITPNA (phosphatidylinositol transfer protein alpha)
- PITPNB (phosphatidylinositol transfer protein beta)
- PITPNM1 (phosphatidylinositol transfer protein membrane associated 1)
- PITPNM2 (phosphatidylinositol transfer protein membrane associated 2)
- PITPNM3 (PITPNM family member 3)
- PLA2G10 (phospholipase A2 group X)
- PLA2G12A (phospholipase A2 group XIIA)
- PLA2G12B (phospholipase A2 group XIIB)
- PLA2G15 (phospholipase A2 group XV)
- PLA2G1B (phospholipase A2 group IB)
- PLA2G2A (phospholipase A2 group IIA)
- PLA2G2C (phospholipase A2 group IIC)
- PLA2G2D (phospholipase A2 group IID)
- PLA2G2E (phospholipase A2 group IIE)
- PLA2G2F (phospholipase A2 group IIF)
- PLA2G3 (phospholipase A2 group III)
- PLA2G4A (phospholipase A2 group IVA)
- PLA2G4B (phospholipase A2 group IVB)
- PLA2G4C (phospholipase A2 group IVC)
- PLA2G4D (phospholipase A2 group IVD)
- PLA2G4E (phospholipase A2 group IVE)
- PLA2G4F (phospholipase A2 group IVF)
- PLA2G5 (phospholipase A2 group V)
- PLA2G6 (phospholipase A2 group VI)
- PLB1 (phospholipase B1)
- PLCD3 (phospholipase C delta 3)
- PLD1 (phospholipase D1)
- PLD2 (phospholipase D2)
- PLD3 (phospholipase D family member 3)
- PLD4 (phospholipase D family member 4)
- PLD6 (phospholipase D family member 6)
- PLSCR1 (phospholipid scramblase 1)
- PLSCR2 (phospholipid scramblase 2)
- PLSCR3 (phospholipid scramblase 3)
- PLSCR4 (phospholipid scramblase 4)
- PLSCR5 (phospholipid scramblase family member 5)
- PLTP (phospholipid transfer protein)
- PNPLA6 (patatin like domain 6, lysophospholipase)
- PTDSS1 (phosphatidylserine synthase 1)
- SCGB1A1 (secretoglobin family 1A member 1)
- SGMS1 (sphingomyelin synthase 1)
- SGMS2 (sphingomyelin synthase 2)
